Set: endonuclease activity (GO:0004519)
Species: Drosophila melanogaster
Database: FlyEnrichr library GO Molecular Function 2018
Set type: genes annotated to a Gene Ontology molecular function

Genes (25):
AGO2 CG11269 CG12375 CG2145 CG2972 CG6171 Clp Cpsf73 Dis3 DNaseII EndoG EndoU Fen1 Gen Ire1 mre11 RNASEK RNaseX25 Rtc1 slx1 Smg6 spn-A spn-D Trax trsn
